Kinase: ULK3 (unc-51 like kinase 3)
Species: Homo sapiens
Database: KEA3, PhosphoNetworks.rawKSI library
Content: substrates found on protein microarrays (PhosphoNetworks)

Substrates (32):
SSBP3 XRCC4 CTTN PINX1 SNRNP70 TMSB4XP8 SET MDFI PRPF8 OTUD7B RELL2 CBX1 KLHL25 EIF4H ZYX CHGB CSRP3 MT-CO1 LCORL RBM17 HMGN3 ZNF428 GNA12 FOXP4 POLR1D
ZCCHC8 HMGN5 ETV7 ZDHHC11 SSX4 MAGEA12 STUB1
